Organism: Sus scrofa
Source: Gene Ontology annotations
Aspect: biological process
Evidence codes: IEA electronic annotation; ISS sequence or structural similarity

Genes annotated directly (2):
- F2RL1 (F2R like trypsin receptor 1): involved in, ISS; IEA
- PRTN3 (proteinase 3): involved in, IEA

GO term: mature conventional dendritic cell differentiation
The process in which antigen-activated dendritic cells acquire the specialized features of a mature conventional dendritic cell. Mature conventional dendritic cells upregulate the surface expression of MHC molecules, chemokine receptors and adhesion molecules, and increase the number of dendrites (cytoplasmic protrusions) in preparation for migration to lymphoid organs where they present antigen to T cells.
Identifier: GO:0097029
Parent terms: is a myeloid leukocyte differentiation; is a dendritic cell differentiation
